GO term: Ino80 complex
Species: Homo sapiens
Database: Gene Ontology annotations
Description: A multisubunit protein complex that contains the Ino80p ATPase; exhibits chromatin remodeling activity.
Identifier: GO:0031011
Synonyms: INO80 chromatin remodeling complex
Parent terms: is a INO80-type complex; part of nuclear chromosome
Aspect: cellular component
Evidence codes: IBA biological aspect of ancestor; IDA direct assay; IEA electronic annotation

Genes annotated directly (16):
- ACTL6A (actin like 6A): part of, IDA PMID:18026119; IDA PMID:21303910
- ACTR5 (actin related protein 5): part of, IDA PMID:18026119; IDA PMID:21303910; IBA
- ACTR8 (actin related protein 8): part of, IDA PMID:18026119; IDA PMID:21303910; IBA
- INO80 (INO80 complex ATPase subunit): part of, IDA PMID:18026119; IDA PMID:21303910; IEA; IBA
- INO80B (INO80 complex subunit B): part of, IDA PMID:21303910; IEA; IBA
- INO80C (INO80 complex subunit C): part of, IDA PMID:21303910; IEA; IBA
- INO80D (INO80 complex subunit D): part of, IDA PMID:21303910
- INO80E (INO80 complex subunit E): part of, IDA PMID:21303910; IEA; IBA
- MCRS1 (microspherule protein 1): part of, IDA PMID:21303910; IEA
- NFRKB (nuclear factor related to kappaB binding protein): colocalizes with, IDA PMID:18922472 | part of, IDA PMID:21303910; IEA
- RUVBL1 (RuvB like AAA ATPase 1): part of, IDA PMID:18026119; IDA PMID:21303910; IBA
- RUVBL2 (RuvB like AAA ATPase 2): part of, IDA PMID:18026119; IDA PMID:21303910; IBA
- TFPT (TCF3 fusion partner): part of, IDA PMID:21303910; IBA
- UCHL5 (ubiquitin C-terminal hydrolase L5): colocalizes with, IDA PMID:18922472 | part of, IDA PMID:21303910; IEA
- YY1 (YY1 transcription factor): part of, IDA PMID:18026119; IDA PMID:21303910
- YY1AP1 (YY1 associated protein 1): colocalizes with, IDA PMID:27939641
